Set: ccaat
Species: Homo sapiens
Database: Harmonizome dataset GeneRIF Biological Term Annotations
Set type: biological term
Association: gene-biological term associations from literature-supported statements describing functions of genes
Measurement: association by literature curation

Genes (46):
AAA1, CCL5, CCNA2, CCNB1, CD1D, CDK1, CDK2, CEBPA, CEBPB, CEBPZ, CKAP2, CUX1, CYBB, CYP2C19, DIO2, EGR1, FMO3, GNMT, HBB, HBG1, IL1B, LDLR, MAPK1, MAPK14, MMP1,
MRPS12, NAIP, NFYA, NFYB, NFYC, OXTR, PCK1, RELA, RHOB, SARS2, SOX3, SOX9, SP1, STAT6, TBX2, TBX3, TERC, TGFBR2, THBS1, TP53, TXNIP
